F12 (Homo sapiens): relations recorded in curated interaction databases

F12 interacts with ACAD10 (BioGRID) [PMID 33961781]; ACSF2 (BioGRID) [PMID 33961781]; AMBRA1 (BioGRID) [PMID 26186194]; ANKRD40 (IntAct/BioGRID) [PMID 28514442, 33961781]; APOH (HPRD) [PMID 3361230]; APP (IntAct/HPRD) [PMID 11589915, 32814053]; ARHGEF4 (BioGRID) [PMID 33961781]; ATXN2 (BioGRID) [PMID 33961781]; BAG3 (BioGRID) [PMID 33961781]; BAG5 (BioGRID) [PMID 33961781]; C1QBP (IntAct) [PMID 8710908]; CD93 (HPRD) [PMID 11204562]; CDC42EP1 (BioGRID) [PMID 33961781]; CRAT (BioGRID) [PMID 33961781]; CUL7 (BioGRID) [PMID 33961781]; DDX19B (BioGRID) [PMID 33961781]; EPAS1 (BioGRID) [PMID 21512133]; ESRP2 (BioGRID) [PMID 33961781]; ETV3 (BioGRID) [PMID 33961781]; FBXL6 (BioGRID) [PMID 33961781]; GP1BA (IntAct/BioGRID/HPRD) [PMID 10801853, 25241761]; GPAT2 (BioGRID) [PMID 33961781]; HELZ (BioGRID) [PMID 33961781]; HIF1A (BioGRID) [PMID 18838541]; HNF4A (BIND) [PMID 14988562].
F12 interacts with HPS3 (BioGRID) [PMID 33961781]; HSPA1A (BioGRID) [PMID 33961781]; HSPA1B (BioGRID) [PMID 33961781]; HSPA2 (BioGRID) [PMID 33961781]; HSPA6 (BioGRID) [PMID 33961781]; HSPA7 (BioGRID) [PMID 33961781]; HSPA8 (IntAct/BioGRID) [PMID 28514442, 33961781]; KLKB1 (HPRD) [PMID 3521732]; KNG1 (IntAct) [PMID 8710908]; KRT1 (HPRD) [PMID 11204562]; LAMP2 (IntAct) [PMID 32814053]; MARCHF7 (BioGRID) [PMID 33961781]; MMP12 (HPRD) [PMID 10930399]; MMP13 (HPRD) [PMID 10930399]; MMP14 (HPRD) [PMID 10930399]; MTR (BioGRID) [PMID 33961781]; NEDD1 (BioGRID) [PMID 33961781]; NEU3 (BioGRID) [PMID 33961781]; NF1 (BioGRID) [PMID 30705246]; NLRP2 (BioGRID) [PMID 33961781]; NUDCD1 (BioGRID) [PMID 26186194]; PER1 (BioGRID) [PMID 33961781]; PEX6 (BioGRID) [PMID 33961781]; PJA1 (BioGRID) [PMID 26186194]; PMS1 (BioGRID) [PMID 33961781].
F12 interacts with PNPLA2 (BioGRID) [PMID 33961781]; POLG (BioGRID) [PMID 33961781]; POM121C (BioGRID) [PMID 33961781]; PRAME (BioGRID) [PMID 33961781]; PRORP (BioGRID) [PMID 26186194]; PRR14L (BioGRID) [PMID 33961781]; RECQL4 (BioGRID) [PMID 33961781]; RLIM (BioGRID) [PMID 33961781]; RPTOR (BioGRID) [PMID 33961781]; RPUSD3 (BioGRID) [PMID 33961781]; SCO2 (BioGRID) [PMID 33961781]; SHKBP1 (BioGRID) [PMID 33961781]; STUB1 (BioGRID) [PMID 33961781]; TARS2 (BioGRID) [PMID 33961781]; TCP1 (BioGRID) [PMID 33961781]; TCP11L1 (BioGRID) [PMID 33961781]; TEP1 (BioGRID) [PMID 33961781]; TIMMDC1 (BioGRID) [PMID 33961781]; TUBA1A (BioGRID) [PMID 33961781]; TUBA1C (BioGRID) [PMID 33961781]; TUBA4A (BioGRID) [PMID 33961781]; TUBB (BioGRID) [PMID 33961781]; TUBB4A (BioGRID) [PMID 33961781]; TUSC2 (BioGRID) [PMID 33961781]; UBE2D1 (BioGRID) [PMID 18838541].
F12 interacts with UBE2D2 (BioGRID) [PMID 18838541]; UBE2D3 (BioGRID) [PMID 18838541]; UBE2E1 (BioGRID) [PMID 18838541]; UBE2N (BioGRID) [PMID 18838541]; VCPIP1 (BioGRID) [PMID 33961781]; WDR81 (BioGRID) [PMID 33961781]; ZMYM4 (BioGRID) [PMID 33961781].